GO term: transmembrane monodehydroascorbate reductase activity
Species: Homo sapiens
Database: Gene Ontology annotations
Description: Oxidation of monodehydroascorbate outside of a membrane coupled to the reduction of L-ascorbate to monodehydro-L-ascorbate radical on the inner side of a membrane. Electrons get transferred across the membrane during the reaction.
Identifier: GO:0140575
Parent terms: is a oxidoreductase activity
Aspect: molecular function
Evidence codes: EXP inferred from experiment; IBA biological aspect of ancestor; IDA direct assay; IEA electronic annotation; ISS sequence or structural similarity

Genes annotated directly (3):
- CYB561D2 (cytochrome b561 family member D2): enables, IDA PMID:23235316; EXP PMID:23641721; IBA; IEA
- CYB561 (cytochrome b561): enables, ISS; IBA; IEA
- CYBRD1 (cytochrome b reductase 1): enables, IDA PMID:17068337; IEA
